Transcription factor: Zfp444 (zinc finger protein 444)
Species: Mus musculus
Database: DoRothEA, low-confidence levels D and E
Confidence scale: A (highest, curated) to E (lowest, predicted from motifs or co-expression)

Confidence E, positive mode of regulation (543):
1700030K09Rik, 2310033P09Rik, 3110040N11Rik, 4931414P19Rik, 4933405L10Rik, Aaas, Abhd8, Abtb1, Acap3, Acbd4, Acd, Acot8, Acsf3, Acss1, Actr2, Actr3, Adamts13, Adck5, Adgrl1, Afmid, Agap3, Aip, Ajm1, Ak1, Akap8l,
Akt1s1, Alkbh7, Ankrd13b, Ankrd24, Anks3, Antkmt, Ap1g2, Ap4m1, Apba3, Apbb1, Apbb3, Arf6, Arfgap2, Arfrp1, Arhgap33, Arl16, Arl2, Armc5, Arrdc1, Asic3, Aspscr1, Atg16l2, Atg4b, Atg4d, Atp13a1,
B020011L13Rik, BC024978, Bcat2, Bicra, Bnipl, Bola1, Borcs6, Brat1, Brf1, Bricd5, Bsdc1, Btbd2, Bzw1, C030006K11Rik, Ca11, Cacfd1, Cactin, Capn10, Cby1, Cc2d1a, Ccdc106, Ccdc120, Ccdc159, Ccdc85b, Ccs,
Cdan1, Cdc42, Cdip1, Cdipt, Cdk10, Cdk20, Cdk5rap3, Cldn15, Clk2, Clk3, Cln3, Cnnm3, Cnot3, Cops7b, Coq8b, Cplane2, Creld1, Crip3, Crocc, Crtc1, Ctbp1, Ctc1, Ctf1, Ctsf, Ctu1,
Cuedc2, Cuta, Cxxc1, Cyhr1, D2hgdh, D8Ertd738e, Dalrd3, Dcakd, Deaf1, Def8, Dffb, Dhps, Dmap1, Dmpk, Dnajb2, Dnajc4, Dnase1, Dnase1l2, Doc2a, Dpf2, Dpp7, Dtx3, Dvl2, Dxo, Dyrk1b,
Ebf4, Eci1, Ehmt2, Elmo3, Elof1, Emp1, Enkd1, Entpd6, Entrep3, Fam174c, Fam229a, Fam234a, Fam3a, Fam98c, Fastk, Fbrs, Fbrsl1, Fbxl12, Fbxl15, Fbxl19, Fbxl8, Fbxo46, Fbxw5, Fcsk, Fgf17,
Fgf22, Fiz1, Fkbp8, Foxo6, Fuz, Fyttd1, Gabbr1, Galns, Gemin4, Gfer, Gga1, Ggt7, Ghdc, Gigyf1, Gnptg, Gpr108, Gpr137, Gpr35, Grtp1, Gtf3c5, Gtpbp6, Hdac10, Hdac11, Hdhd3, Hemk1,
Hexd, Hexim1, Hexim2, Hsbp1l1, Hsf1, Hsf4, Hyi, Ift140, Igsf8, Il11ra1, Il11ra2, Il17rc, Inafm1, Ing4, Ing5, Ino80e, Inpp5e, Inpp5j, Inppl1, Ints11, Ints15, Irf2bp1, Irf3, Irf4, Itgb1,
Izumo4, Josd2, Kat2a, Kat8, Kifc2, Klc4, Klhdc3, Klhl22, Kmt5c, Krabd3, Kxd1, Kyat1, L3mbtl1, Lemd2, Lime1, Lmf1, Lmntd2, Lrrc14, Lrrc45, Lrrc51, Ltbp3, Lypla2, Lzts3, Macrod1, Madcam1,
Maf1, Map1lc3a, Map2k2, Map2k7, Map3k10, Map4k2, Mapk8ip2, Mapre1, Marchf9, Mbd3, Mblac1, Mcrip1, Mcrip2, Med25, Men1, Metrn, Mettl21a, Mettl25b, Mettl26, Mib2, Miip, Misp3, Mllt6, Mob2, Mpg,
Mpst, Mroh1, Mrpl38, Mrpl41, Mrpl43, Mrps26, Mrps34, Mta1, Mterf2, Mtfr1l, Mtrfr, Mus81, Mvb12a, Mypop, Mzf1, Naa50, Nagpa, Nat14, Naxd, Ncdn, Ndfip2, Necab3, Neil1, Nelfb, Neurl4,
Nfkbil1, Nicn1, Nisch, Nme3, Nme4, Nosip, Nprl3, Nr2f6, Nt5c3b, Nthl1, Nubp2, Nudt16l1, Numa1, Obsl1, Ocel1, Ogg1, Osbpl7, Otud5, P4htm, Pacs2, Pagr1a, Pagr1b, Pak4, Palm3, Pard6a,
Patz1, Pced1a, Pcsk4, Peli3, Pex6, Phf1, Pias4, Pick1, Pigq, Pih1d1, Pin1, Pin1rt1, Pkn3, Pla2g6, Plxnb1, Pmm1, Pnpla6, Pnpla7, Pogz, Poll, Pomt1, Pomt2, Ppox, Ppp1r12c, Ppp1r16a,
Ppp1r26, Ppp1r35, Ppp1r37, Ppp1r3e, Ppp1r3f, Ppp2r5b, Ppt2, Prpf40b, Prr14, Prrt1, Prrt2, Psd, Psmc2, Pspn, Ptdss2, Ptov1, Pygo2, Qrich2, Rab11a, Rab11b, Rab11fip3, Rab24, Rab40c, Rab5a, Rabl6,
Ranbp10, Ranbp3, Rassf7, Rbck1, Recql5, Repin1, Rex1bd, Rfng, Rfxank, Rgl2, Rhbdd3, Rhoa, Rilp, Ring1, Rnase10, Rnaseh2c, Rnf208, Rnf215, Rogdi, Rpp21, Rpp25l, Rps19bp1, Rxrb, Sac3d1, Safb2,
Sat2, Scaf1, Scamp4, Scarf1, Scrib, Sdhaf1, Selenbp1, Selenbp2, Sema4g, Sf3a2, Sgf29, Sgsm3, Sh2b1, Sh3glb1, Sh3glb2, Sharpin, Sigirr, Sipa1, Sirt3, Sirt5, Sirt7, Six5, Slc22a17, Slc25a27, Slc25a29,
Slc25a42, Slc26a11, Slc26a6, Slc27a1, Slc27a5, Slc33a2, Slc35h1, Slc37a4, Slc38a10, Slc4a2, Slc75a1, Smim1, Snap47, Snorc, Snrnp70, Sox12, Spaca6, Specc1l, Sphk2, Spout1, Sptlc1, Ssh3, Stard10, Stard3, Stk11,
Stk25, Stk36, Stub1, Sub1, Sugp1, Sympk, Syne4, Tab1, Tarbp2, Taz, Tbc1d13, Tbc1d17, Tbkbp1, Tcea2, Tex22, Thap3, Thap7, Tjap1, Tle2, Tm7sf2, Tmem121, Tmem129, Tmem143, Tmem150a, Tmem161a,
Tmem175, Tmem205, Tmem219, Tmem240, Tmem80, Tmem8b, Tmem91, Tmub1, Tmub2, Tpcn1, Tpra1, Tprn, Tradd, Trappc12, Trappc5, Trim11, Trir, Trmt2a, Trp53i13, Tsc2, Tsc22d4, Tspoap1, Tsr3, Tuba1b, Tubg2,
Tubgcp6, Txnrd2, Ubqln1, Uck1, Ucn, Ulk1, Uqcc3, Urgcp, Use1, Usf2, Usp20, Usp21, Vamp2, Vps28, Vps51, Vwa5b2, Wbp1, Wdr13, Wdr24, Wdr59, Wdr6, Wdr83, Wdr83os, Wfikkn1, Wnt6,
Xab2, Xkr8, Xrcc1, Yju2b, Yme1l1, Ypel3, Ywhaz, Zbtb45, Zbtb48, Zdhhc8, Zer1, Zfp13, Zfp141, Zfp282, Zfp316, Zfp358, Zfp386, Zfp41, Zfp414, Zfp428, Zfp446, Zfp513, Zfp523, Zfp524, Zfp579,
Zfp580, Zfp653, Zfp688, Zfp691, Zfp692, Zfp719, Zfp768, Zfp771, Zfp784, Zfp787, Zfp865, Zfpm1, Zfy1, Zfy2, Zglp1, Znhit1, Zscan18, Zscan26
